GO term: peripheral region of growth cone
Species: Mus musculus
Database: Gene Ontology annotations
Description: The non-central region or periphery of the migrating motile tip of a growing nerve cell axon or dendrite.
Identifier: GO:0090725
Parent terms: is a cellular anatomical structure; part of growth cone
Child terms with annotated genes: growth cone leading edge (1)
Aspect: cellular component
Evidence codes: ISO sequence orthology

Genes annotated directly (2):
- Arpc2 (actin related protein 2/3 complex, subunit 2): located in, ISO
- Cyfip1 (cytoplasmic FMR1 interacting protein 1): located in, ISO

Further genes annotated to more specific terms (1):
- Arpc3 (actin related protein 2/3 complex, subunit 3)
